ADP transport
Mus musculus, Gene Ontology annotations

The directed movement of ADP, adenosine diphosphate, into, out of or within a cell, or between cells, by means of some agent such as a transporter or pore.

Identifier: GO:0015866
Parent terms: is a purine ribonucleotide transport; is a adenine nucleotide transport
Child terms with annotated genes: mitochondrial ADP transmembrane transport (4)
Aspect: biological process
Evidence codes: IBA biological aspect of ancestor; IEA electronic annotation; IMP mutant phenotype; ISO sequence orthology; ISS sequence or structural similarity

Genes annotated directly (6):
- Slc17a9 (solute carrier family 17, member 9): acts upstream of or within, ISO PMID:18375752
- Slc25a17 (solute carrier family 25 (mitochondrial carrier, peroxisomal membrane protein), member 17): involved in, ISS
- Slc25a4 (solute carrier family 25 (mitochondrial carrier, adenine nucleotide translocator), member 4): involved in, ISS; IEA; ISO
- Slc25a41 (solute carrier family 25, member 41): involved in, IMP PMID:18928449; IBA
- Slc25a42 (solute carrier family 25, member 42): involved in, ISS; IEA; ISO
- Slc35b1 (solute carrier family 35, member B1): involved in, IEA

Genes annotated directly: involved in, IBA (4):
- Slc25a23 (solute carrier family 25 (mitochondrial carrier; phosphate carrier), member 23)
- Slc25a24 (solute carrier family 25 (mitochondrial carrier, phosphate carrier), member 24)
- Slc25a25 (solute carrier family 25 (mitochondrial carrier, phosphate carrier), member 25)
- Slc25a54 (solute carrier family 25, member 54)

Further genes annotated to more specific terms (2):
Slc25a31 Slc25a5
